REPIN1 (replication initiator 1)
Homo sapiens, ChEA3, Enrichr query co-occurrence library

Content: the 300 genes that most often appear with the factor in gene lists submitted for enrichment analysis

Co-occurring genes (297):
BHLHE40 NCOA3 ITM2C LRIG1 PXDN HOOK2 EGR1 CDKN1A CTDSP2 PRNP DDIT4 PKN1 HMGA1 MRPS12 MRPS7 HHAT DDOST JUND MYC GDF15 JUN AURKB DDR2 TRAF3 POLR1G
FASN VEGFA IRF2BP2 HSPB1 EPRS1 HOOK1 ID2 ID3 DNPEP ENO1 ZFP36L2 VIM PTP4A3 PDPK1 KHSRP KLF6 CEBPB SLC7A5 AHNAK JUNB NCOR2 MKNK2 ACTB FANCA UBC
SQSTM1 PLEC LDHA DUSP6 SLC38A2 TXNIP GNPDA1 FLNB SGK1 CITED2 CXXC5 FOS BRD2 FOXO3 NFIC ALDOA DUSP12 SREBF1 GNAS ID1 CKB CIRBP SLC2A1 MARCKSL1 POLR1B
PRKCSH SMIM29 HSP90AB1 PIM3 CCND1 GADD45B CSTB TUBB2A TFRC ZYX EEF2 NDRG1 BTG2 MLF2 CELSR1 MTCH1 ATF3 PKM PITRM1 PTMA XBP1P1 FTH1 ATP1B1 HSPA8 COLEC11
SOX4 DPYSL2 ZFP36L1 LGALS1 IRS2 TRIB1 TPM1 DHRS3 BCL6 LONP1 SERPINB8 PTBP1 FOSL2 ATP1A1 SLC29A1 MT2A HSP90AA1 TSC22D1 FEM1C ZFP36 GSN TRIB3 FSCN1 PHLDA1 GADD45A
NFKBIA TCF7L2 NHERF1 TCF7L1 NEURL1 JUP CTSB ANXA2 PLPPR3 NR3C1 SLC25A21 TAGLN2 LMNA NFIL3 SOCS2 H1-2 KLF10 ETS2 ABLIM1 EFHD2 SRMS ZMIZ1 ATF4 EFNA2 CDK6
IER2 CCND2 H2AX GPX4 TOB1 MRTFA SLC38A1 GATD3 IGFBP4 STAT1 CD9 GAPDH BTG1 FGFR1 RHOB SLC20A1 RTN4 IRF1 MYH9 DDR1 CLU APP GSE1 FDFT1 MBNL1
KRT18 SERBP1 LDHB GRN IRF2BPL LPIN1 PFKFB3 SET KLF9 TINAGL1 LY6E GLUL MEF2D ACTG1 ACTN1 PABPC1 MAP7D1 HNRNPU MCM7 YWHAZ LASP1 PPP1R15A NPPC THBS1 CCN1
INSIG1 MRPL13 CHD3 SMAD3 MRPL41 B2M TNS3 PIK3R1 ACTN4 ALCAM CHEK2 SLC3A2 LDLR LAPTM4B ADD3 PLPP3 PFKP CD44 RARA PIGU PCBP1 MAZ ADGRG1 MXI1 RXRA
RCC2 S100A9 GRINA ATP6V0E2 ARID5B TUBA1B YBX1 HERPUD1 LAMA5 HSPA5 SDC4 DLEC1 H1-0 SRRM2 IVNS1ABP KLF4 BCL3 PLXNB2 STAT3 HSPD1 ELOVL6 ZFHX3 EEF1A1 IER5 RRM2
IER3 BCL2L1 TPI1 TRIM28 PPIF IFITM3 DUSP4 P4HB SMAD7 MGLL EFNA1 PHGDH MARCKS SHMT2 EIF1 TNK2 ARID1A SCARB1 SOAT2 FN1 TSPO EIF4EBP1 GRB10 CBX4 FABP5P1
COL18A1 SRCAP TUBA4A S100A10 ERRFI1 NOP53 NFE2L1 TUBA1A LITAF EIF4G1 TGIF1 SPRY2 HES6 PNRC1 CALD1 FADS1 ECE1 ARHGEF2 PHC2 HMGB1 MFGE8 CD63
